# chemical compound accumulation: increased (D-erythritol 4-phosphate)

Organism: Saccharomyces cerevisiae S288C
Source: Saccharomyces Genome Database phenotype annotations

Genes whose perturbation gives this phenotype (1):
- PYP1 (putative phosphoric monoester hydrolase): null, classical genetics PMID:30240188

Parent terms: is a chemical compound accumulation: increased
